# GO0045116 protein neddylation

Organism: Homo sapiens
Source: miEAA, miRWalk GO mature

microRNAs (11):
- hsa-miR-335-5p
- hsa-miR-92a-3p
- hsa-miR-615-3p
- hsa-miR-331-3p
- hsa-miR-26b-5p
- hsa-miR-24-3p
- hsa-let-7b-5p
- hsa-miR-129-2-3p
- hsa-miR-129-5p
- hsa-miR-155-5p
- hsa-miR-93-5p
